Organism: Homo sapiens
Source: DisGeNET, all sources
Class: Finding

Score 0.3 or more (1):
- GORAB (golgin, RAB6 interacting)

Score 0.1 to 0.3 (13):
ERCC8, ELN, ERCC3, ERCC6, KCNJ6, LMNA, WRN, RNF113A, ZMPSTE24, STUB1, POLR3A, B4GALT7, LMNB2

Disease: Progeroid facial appearance
UMLS: C1857710
